# AKT2 human kinase ARCHS4 coexpression

Organism: Homo sapiens
Source: Enrichr library ARCHS4 Kinases Coexp
Set type: genes whose expression correlates most with the named gene across public RNA-seq samples
Resource: http://amp.pharm.mssm.edu/archs4

Genes (299):
DDX11, MAP7D1, MYBBP1A, NUMA1, SKI, GSK3A, PIEZO1, MLLT6, SCRIB, TRAPPC10, CMTR1, CARM1, RP11-5A19.5, ANAPC2, SMARCD2, OGFR, HDAC10, TNPO2, MCM3AP, DLST, LEMD2, ZC3H7B, INTS1, MKNK2, OGDH,
CDK16, SAMD4B, TLE5, CLUH, NOP9, BAZ2A, TNRC18, EME2, SH2B1, NPLOC4, LRP3, KDM2A, DMPK, SNAPC4, AKAP8L, ZNF598, PTBP1, AKT1S1, AKT1, UPF1, USF2, AXIN1, NFE2L1, PAF1, ISY1-RAB43,
CTDSP1, SF1, PTPA, WIZ, ACIN1, XAB2, HDAC7, CAPN15, ABCC1, EDC4, POM121, MAP2K2, PKN1, ZDHHC8, THOP1, DUS1L, MED12, INPPL1, POLG, MINK1, CPSF7, TBC1D9B, TMEM94, RAB35, ZMIZ2,
ATXN7L3, ZSWIM8, FAM53B, CHERP, PLEKHG2, MBD6, MAPK12, EEF2, ARFGAP1, HNRNPUL1, PRRC2A, FBRSL1, ATN1, XRCC3, ACTN4, KDM5C, CCAR2, KMT2D, GANAB, ACADVL, CIZ1, PBX2, ZNF512B, PPP6R2, PACS1,
SLC4A2, BCL9L, RPS6KA4, GBF1, STRN4, FBRS, SBF1, UBTF, RNF187, PPP1R12C, TYK2, PKD1P6, PRRC2B, ANKRD52, SNRNP70, LZTS2, UBE2M, PNPLA2, TPCN1, RPTOR, WASH5P, FASN, PPP6R1, FASTK, ZNF316,
RP11-1212A22.1, PRPF19, SEPTIN9, ULK1, ZNF768, ZNF865, LMNB2, NEURL4, KLHL17, FAM193B, PRKACA, NELFB, GTF3C1, SUPT6H, MAVS, RAB1B, WDTC1, MTA2, MAZ, CNOT3, TIMM50, CSNK1D, PRPF8, EML3, AGPAT3,
HNRNPUL2-BSCL2, ZNF787, ERGIC1, UBR4, PRKCSH, SMG5, APH1A, ZNF592, SEC16A, WDR81, RABL6, FUS, MGAT4B, FBXO17, PKD1P1, HIRA, U2AF2, ZNF777, CLPTM1, SF3A2, SRRM2, POLE, SRRT, DDX39B, RP11-958N24.1,
EIF3B, SCAF1, MAN2C1, TUBGCP6, HDGF, TRAF7, ERF, FZR1, KMT2B, DVL3, RPS16, INF2, ARHGDIA, PPP1R9B, CPSF1, SMAD3, ATP2A2, ATXN2L, SART1, GLYR1, SYVN1, KHSRP, ZBTB7B, GNB2, LENG8,
CIC, EPN1, RECQL4, STK11, RTEL1-TNFRSF6B, CHD3, IRAK1, SIN3B, NDOR1, HNRNPUL2, REXO1, NACC1, TAOK2, CSNK1G2, EIF4G1, KHNYN, SYMPK, CICP14, IRF2BP1, PAK4, CENPB, TRIM28, MAML1, BAG6, INCENP,
MXD4, GAK, GTPBP6, BLTP2, DAZAP1, RHOT2, SLC2A4RG, TRRAP, CTDNEP1, MAPK8IP3, NUP210, MAP3K10, HCFC1, HUWE1, EHBP1L1, FBXL19, KIF1C, CLASRP, DOT1L, TMEM259, BTBD2, GIGYF1, SZRD1, SDF4, NDST1,
HNRNPL, LTBP3, SH3BP5L, RAPGEF1, TAF15, DDX54, ASXL1, PTPN23, MOGS, SRCAP, RPL23AP42, SH3GLB2, DVL1, MYO1C, DENND4B, DNM2, BRD2, RAI1, LDB1, USP19, MDC1, MYO18A, NCOR2, SETD1A, MBD3,
CAPNS1, KLF16, ESRRA, FGFRL1, SREBF1, RNF40, PRR12, FLII, MED25, MED29, INO80E, GCN1, RUSF1, REPIN1, MPRIP, PLCG1, ZBTB12, TSC2, DCAF15, SENP3, PCNX3, MTA1, ATAD3B, ABHD17A
